Absent speech (part 2 of 2)
Homo sapiens, Human Phenotype Ontology gene annotations

Complete lack of development of speech and language abilities.

Identifier: HP:0001344
Synonyms: Absent speech development; Lack of language development; Lack of speech; No speech development; No speech or language development; Nonverbal
Parent terms: is a Delayed speech and language development

Genes with this phenotype in their diseases, continued:
- CACNA1B: neurodevelopmental disorder with seizures and nonepileptic hyperkinetic movements (OMIM:618497)
- COG4: COG4-CDG (ORPHA:263501, frequent); COG4-congenital disorder of glycosylation (OMIM:613489, 1/1)
- SLC12A2: Delpire-McNeill syndrome (OMIM:619083); Kilquist syndrome (OMIM:619080, 1/1)
- ALDH18A1: autosomal recessive complex spastic paraplegia type 9B (OMIM:616586, 1/6); ALDH18A1-related de Barsy syndrome (OMIM:219150, 4/4)
- FKRP: muscular dystrophy-dystroglycanopathy (congenital with brain and eye anomalies), type A1 (OMIM:236670, 1/1)
- IFIH1: Aicardi-Goutieres syndrome 7 (OMIM:615846)
- COG3: congenital disorder of glycosylation, type IIbb (OMIM:620546, 2/3)
- LNPK: neurodevelopmental disorder with epilepsy and hypoplasia of the corpus callosum (OMIM:618090, 1/3)
- ZBTB18: intellectual developmental disorder, autosomal dominant 22 (OMIM:612337)
- CLCN4: intellectual disability, X-linked 49 (OMIM:300114)
- KICS2: autosomal recessive intellectual developmental disorder 83 (OMIM:621100, 2/3)
- EP300: Rubinstein-Taybi syndrome due to EP300 haploinsufficiency (ORPHA:353284, occasional)
- COG8: COG8-congenital disorder of glycosylation (OMIM:611182, 1/1)
- RNU4-2: neurodevelopmental disorder with hypotonia, brain anomalies, distinctive facies, and absent language (OMIM:620851, 49/59)
- PPFIBP1: neurodevelopmental disorder with seizures, microcephaly, and brain abnormalities (OMIM:620024, 15/16)
- YME1L1: optic atrophy 11 (OMIM:617302, 1/4)
- PMPCB: multiple mitochondrial dysfunctions syndrome 6 (OMIM:617954, 5/5)
- SLC4A10: neurodevelopmental disorder with hypotonia and characteristic brain abnormalities (OMIM:620746, 6/11)
- CCND2: megalencephaly-polymicrogyria-polydactyly-hydrocephalus syndrome 3 (OMIM:615938)
- ATP1A2: developmental and epileptic encephalopathy 98 (OMIM:619605, 1/6)
- GABRG2: developmental and epileptic encephalopathy, 74 (OMIM:618396, 8/8)
- OCA2: Angelman syndrome due to maternal 15q11q13 deletion (ORPHA:98794, occasional)
- KCNK3: developmental delay with sleep apnea (OMIM:621402, 2/2)
- SLC33A1: Huppke-Brendel syndrome (OMIM:614482, 5/5)
- WSB2: Luo-Agrawal neurodevelopmental syndrome (OMIM:621552, 3/3)
- KIF1A: intellectual disability, autosomal dominant 9 (OMIM:614255, 4/14)
- SUOX: isolated sulfite oxidase deficiency (OMIM:272300, 1/1)
- ARL13B: Joubert syndrome 8 (OMIM:612291, 1/1)
- AHDC1: AHDC1-related intellectual disability - obstructive sleep apnea - mild dysmorphism syndrome (OMIM:615829, 12/34)
- RARS2: pontocerebellar hypoplasia type 6 (OMIM:611523)
- GNAO1: developmental and epileptic encephalopathy, 17 (OMIM:615473, 4/4); neurodevelopmental disorder with involuntary movements (OMIM:617493, 3/4)
- ASPA: Severe Canavan disease (ORPHA:314911, very frequent)
- TREX1: Aicardi-Goutieres syndrome 1 (OMIM:225750, 1/1)
- UGP2: developmental and epileptic encephalopathy, 83 (OMIM:618744, 18/18)
- LINGO1: intellectual developmental disorder, autosomal recessive 64 (OMIM:618103, 3/5)
- TOE1: pontocerebellar hypoplasia type 7 (OMIM:614969)
- EIF4A2: neurodevelopmental disorder with hypotonia and speech delay, with or without seizures (OMIM:620455, 8/8)
- TRAPPC6B (trafficking protein particle complex subunit 6B): neurodevelopmental disorder with microcephaly, epilepsy, and brain atrophy (OMIM:617862, 3/6)
- MAB21L1: cerebellar, ocular, craniofacial, and genital syndrome (OMIM:618479, 1/1)
- NFIX: 19p13.3 microduplication syndrome (ORPHA:447980, frequent)
- AGTPBP1 (ATP/GTP binding carboxypeptidase 1): neurodegeneration, childhood-onset, with cerebellar atrophy (OMIM:618276, 5/13)
- MDGA2: developmental and epileptic encephalopathy 122 (OMIM:621608, 1/1)
- PLCH1 (phospholipase C eta 1): Alobar holoprosencephaly (ORPHA:93925, frequent)
- DPAGT1: DPAGT1-CDG (ORPHA:86309, very rare)
- SLC2A1 (solute carrier family 2 member 1): Stomatin-Deficient Cryohydrocytosis with Mental Retardation, Seizures, Cataracts, and Massive Hepatosplenomegaly (OMIM:608885)
- H4C11: Tessadori-van Haaften neurodevelopmental syndrome 2 (OMIM:619759, 1/1)
- VPS4A: cerebellar hypoplasia-intellectual disability-congenital microcephaly-dystonia-anemia-growth retardation syndrome (OMIM:619273, 2/5)
- SLC13A5: developmental and epileptic encephalopathy, 25 (OMIM:615905, 8/8)
- NSD1: Sotos syndrome (OMIM:117550, 1/1)
- SATB2: SATB2-associated syndrome due to a pathogenic variant (ORPHA:576283, frequent); SATB2-associated syndrome due to a chromosomal rearrangement (ORPHA:251028, very frequent)
- HIVEP2 (HIVEP zinc finger 2): intellectual developmental disorder, autosomal dominant 43 (OMIM:616977, 2/2)
- ASH1L: intellectual developmental disorder, autosomal dominant 52 (OMIM:617796, 1/1)
- MEF2C: neurodevelopmental disorder with hypotonia, stereotypic hand movements, and impaired language (OMIM:613443, 6/6)
- EBP: MEND syndrome (OMIM:300960, 1/1)
- ZC4H2: Wieacker-Wolff syndrome, female-restricted (OMIM:301041)
- HNRNPH2: intellectual developmental disorder, X-linked, syndromic, Bain type (OMIM:300986, 1/6)
- CLCN3: neurodevelopmental disorder with hypotonia and brain abnormalities (OMIM:619512, 3/8); neurodevelopmental disorder with seizures and brain abnormalities (OMIM:619517, 2/2)
- OTUD6B: Early-onset seizures-distal limb anomalies-facial dysmorphism-global developmental delay syndrome (ORPHA:505237, frequent)
- ALG14: (OMIM:619031, 2/2)
- CPLX1 (complexin 1): developmental and epileptic encephalopathy, 63 (OMIM:617976, 3/3)
- SLC25A12: developmental and epileptic encephalopathy, 39 (OMIM:612949, 3/3)
- SOX4: Coffin-Siris syndrome (ORPHA:1465, occasional)
- SOD1: spastic tetraplegia and axial hypotonia, progressive (OMIM:618598, 1/1)
- SUPT16H: neurodevelopmental disorder with dysmorphic facies and thin corpus callosum (OMIM:619480, 3/5)
- ASXL3: Bainbridge-Ropers syndrome (OMIM:615485, 5/8); Bainbridge-Ropers syndrome (ORPHA:352577, frequent)
- MED16: Guillouet-Gordon syndrome (OMIM:621220, 5/5)
- TM2D3: neurocardiorenal malformation syndrome (OMIM:621379, 1/1)
- AMPD2: pontocerebellar hypoplasia type 9 (OMIM:615809, 6/8)
- SMC1A: developmental and epileptic encephalopathy, 85, with or without midline brain defects (OMIM:301044, 11/11); Semilobar holoprosencephaly (ORPHA:220386, frequent)
- SMARCC2: Coffin-Siris syndrome 8 (OMIM:618362, 7/15); Coffin-Siris syndrome (ORPHA:1465, occasional)
- ATP9A: neurodevelopmental disorder with poor growth and behavioral abnormalities (OMIM:620242, 3/3)
- SLC6A1: Proximal 3p25.3 microdeletion syndrome (ORPHA:435638, frequent)
- CNKSR2: intellectual developmental disorder, X-linked, syndromic, Houge type (OMIM:301008, 3/4)
- NACC1: neurodevelopmental disorder with epilepsy, cataracts, feeding difficulties, and delayed brain myelination (OMIM:617393)
- FGF8: Midline interhemispheric variant of holoprosencephaly (ORPHA:93926, frequent); Lobar holoprosencephaly (ORPHA:93924, very rare); Alobar holoprosencephaly (ORPHA:93925, frequent); 1 more
- CRBN: intellectual developmental disorder, autosomal recessive 2 (OMIM:607417, 1/5)
- INPP4A: neurodevelopmental disorder with growth impairment, quadriparesis, and poor or absent speech (OMIM:621354, 11/11)
- SETBP1: intellectual developmental disorder, autosomal dominant 29 (OMIM:616078, 2/6)
- ACOX1: Mitchell syndrome (OMIM:618960)
- MINPP1: pontocerebellar hypoplasia, type 16 (OMIM:619527, 8/8)
- MCOLN1: Mucolipidosis type IV (ORPHA:578, very frequent); mucolipidosis type IV (OMIM:252650)
- CUL4B: X-linked intellectual disability, Cabezas type (ORPHA:85293, very frequent); intellectual developmental disorder, X-linked, syndromic, Cabezas type (OMIM:300354)
- MED23: intellectual developmental disorder, autosomal recessive 18, with or without epilepsy (OMIM:614249, 2/2)
- DCPS: Al-Raqad syndrome (OMIM:616459, 1/3)
- RALA: Hiatt-Neu-Cooper neurodevelopmental syndrome (OMIM:619311, 7/11)
- IQSEC1 (IQ motif and Sec7 domain ArfGEF 1): intellectual developmental disorder with short stature and behavioral abnormalities (OMIM:618687, 2/5)
- CSPP1: Joubert syndrome with Jeune asphyxiating thoracic dystrophy (ORPHA:397715, occasional)
- WDR83OS: neurodevelopmental disorder with variable familial hypercholanemia (OMIM:621016, 1/12)
- GRIA4: neurodevelopmental disorder with or without seizures and gait abnormalities (OMIM:617864, 3/5)
- WAC: Facial dysmorphism-developmental delay-behavioral abnormalities syndrome due to WAC point mutation (ORPHA:466950, occasional)
- DYM: Dyggve-Melchior-Clausen disease (OMIM:223800, 1/2)
- SPEN: 1p36 deletion syndrome (ORPHA:1606, very frequent); Radio-Tartaglia syndrome (OMIM:619312, 2/32)
- TBC1D20: Warburg micro syndrome 4 (OMIM:615663, 4/7)
- DOT1L: Nil-Deshwar neurodevelopmental syndrome (OMIM:621265, 3/3)
- CSNK2A1: Okur-Chung neurodevelopmental syndrome (OMIM:617062, 1/5)
- ATN1: congenital hypotonia, epilepsy, developmental delay, and digital anomalies (OMIM:618494, 5/8)
- MMP23B: 1p36 deletion syndrome (ORPHA:1606, very frequent)
- CAMK2A: intellectual developmental disorder, autosomal dominant 53 (OMIM:617798); intellectual developmental disorder, autosomal recessive 63 (OMIM:618095, 2/2)
- LINS1 (lines homolog 1): intellectual developmental disorder, autosomal recessive 27 (OMIM:614340, 2/2)
- BMP4: microphthalmia with brain and digit anomalies (OMIM:607932)
- WDR4: microcephaly, growth deficiency, seizures, and brain malformations (OMIM:618346, 2/2)
- PLP1: Pelizaeus-Merzbacher disease, connatal form (ORPHA:280210, frequent)
- PDPN: 1p36 deletion syndrome (ORPHA:1606, very frequent)
- KIF5C: complex cortical dysplasia with other brain malformations 2 (OMIM:615282, 1/1)
- ATP5F1A: mitochondrial complex V (ATP synthase) deficiency, nuclear type 4A (OMIM:620358, 1/3)
- CDON: Midline interhemispheric variant of holoprosencephaly (ORPHA:93926, frequent); Lobar holoprosencephaly (ORPHA:93924, very rare); Alobar holoprosencephaly (ORPHA:93925, frequent); 1 more
- C2CD3: orofaciodigital syndrome type 14 (OMIM:615948)
- SEL1L: neurodevelopmental disorder with hypotonia, poor growth, dysmorphic facies, and agammaglobulinemia (OMIM:621068, 4/4); progressive ataxia absent speech neurodevelopmental disorder with poor growth and dysmorphic facies (OMIM:621067, 4/5)
- TOR1A: arthrogryposis multiplex congenita 5 (OMIM:618947, 3/4)
- DNM1: developmental and epileptic encephalopathy, 31A (OMIM:616346, 5/5)
- RNU7-1: Aicardi-Goutieres syndrome 9 (OMIM:619487, 1/16)
- FOXH1: Midline interhemispheric variant of holoprosencephaly (ORPHA:93926, frequent); Lobar holoprosencephaly (ORPHA:93924, very rare); Alobar holoprosencephaly (ORPHA:93925, frequent); 1 more
- ZEB2: Mowat-Wilson syndrome (OMIM:235730, 68/96); Mowat-Wilson syndrome due to a ZEB2 point mutation (ORPHA:261552, very frequent); Mowat-Wilson syndrome due to monosomy 2q22 (ORPHA:261537, very frequent)
- FTH1: neurodegeneration with brain iron accumulation 9 (OMIM:620669, 1/5)
- TUBB2A: complex cortical dysplasia with other brain malformations 5 (OMIM:615763, 1/2)
- POT1 (protection of telomeres 1): cerebroretinal microangiopathy with calcifications and cysts 3 (OMIM:620368, 1/1)
- NCAPD2: microcephaly 21, primary, autosomal recessive (OMIM:617983, 1/1)
- SMS (spermine synthase): X-linked intellectual disability, Snyder type (ORPHA:3063, occasional)
- DOCK3: neurodevelopmental disorder with impaired intellectual development, hypotonia, and ataxia (OMIM:618292, 1/2)
- NSUN2: intellectual developmental disorder, autosomal recessive 5 (OMIM:611091, 1/1)
- SLC6A3: Infantile dystonia-parkinsonism (ORPHA:238455, frequent)
- FGF12: developmental and epileptic encephalopathy, 47 (OMIM:617166, 1/2)
- GPT2: glutamate pyruvate transaminase 2 deficiency (OMIM:616281, 3/3)
- TMTC3: lissencephaly 8 (OMIM:617255, 2/9)
- HNRNPH1 (heterogeneous nuclear ribonucleoprotein H1): neurodevelopmental disorder with craniofacial dysmorphism and skeletal defects (OMIM:620083, 2/5)
- LUZP1 (leucine zipper protein 1): 1p36 deletion syndrome (ORPHA:1606, very frequent)
- HERC1 (HECT and RLD domain containing E3 ubiquitin protein ligase family member 1): macrocephaly, dysmorphic facies, and psychomotor retardation (OMIM:617011); Megalencephaly-severe kyphoscoliosis-overgrowth syndrome (ORPHA:457359, frequent)
- DOLK: DK1-CDG (ORPHA:91131, occasional)
- FKTN: muscular dystrophy-dystroglycanopathy (congenital with brain and eye anomalies), type A1 (OMIM:236670, 1/1)
- HTT: Lopes-Maciel-Rodan syndrome (OMIM:617435)
- DENND5A: developmental and epileptic encephalopathy, 49 (OMIM:617281, 1/3)
- INTS1: neurodevelopmental disorder with cataracts, poor growth, and dysmorphic facies (OMIM:618571, 8/8)
- DPH5: neurodevelopmental disorder with short stature, prominent forehead, and feeding difficulties (OMIM:620070, 4/4)
- KCNC2: developmental and epileptic encephalopathy 103 (OMIM:619913, 1/1)
- CREBBP: Rubinstein-Taybi syndrome due to 16p13.3 microdeletion (ORPHA:353281, occasional); Rubinstein-Taybi syndrome due to CREBBP mutations (ORPHA:353277, occasional)
- LARGE1: muscular dystrophy-dystroglycanopathy (congenital with brain and eye anomalies), type A1 (OMIM:236670, 1/1)
- CACNA2D2: cerebellar atrophy with seizures and variable developmental delay (OMIM:618501, 3/3)
- BLTP1: Alkuraya-Kucinskas syndrome (OMIM:617822)
- SMARCA4: intellectual disability, autosomal dominant 16 (OMIM:614609, 4/11); Coffin-Siris syndrome (ORPHA:1465, occasional)
- ADARB1: neurodevelopmental disorder with hypotonia, microcephaly, and seizures (OMIM:618862, 3/4)
- ARID2: Coffin-Siris syndrome 6 (OMIM:617808, 2/2); Coffin-Siris syndrome (ORPHA:1465, occasional)
- GAS1: Midline interhemispheric variant of holoprosencephaly (ORPHA:93926, frequent); Lobar holoprosencephaly (ORPHA:93924, very rare); Alobar holoprosencephaly (ORPHA:93925, frequent); 1 more
- GNAI1: neurodevelopmental disorder with hypotonia, impaired speech, and behavioral abnormalities (OMIM:619854, 16/21)
- SYNGAP1: SYNGAP1-related developmental and epileptic encephalopathy (ORPHA:544254, occasional)
- MAGEL2: Schaaf-Yang syndrome (OMIM:615547)
- COL4A2: autosomal recessive brain small vessel disease 2B (OMIM:621414, 2/2)
- FGFR1: Lobar holoprosencephaly (ORPHA:93924, very rare); Semilobar holoprosencephaly (ORPHA:220386, frequent)
- FRMD4A (FERM domain containing 4A): severe intellectual disability-corpus callosum agenesis-facial dysmorphism-cerebellar ataxia syndrome (OMIM:616819); Severe intellectual disability-corpus callosum agenesis-facial dysmorphism-cerebellar ataxia syndrome (ORPHA:466688, frequent)
- TRIM8: focal segmental glomerulosclerosis and neurodevelopmental syndrome (OMIM:619428, 5/6)
- SPTSSA: spastic paraplegia 90A, autosomal dominant (OMIM:620416, 1/2)
- SYT1: infantile hypotonia-oculomotor anomalies-hyperkinetic movements-developmental delay syndrome (OMIM:618218, 9/11); Infantile hypotonia-oculomotor anomalies-hyperkinetic movements-developmental delay syndrome (ORPHA:522077, very frequent)
- JKAMP: neurodevelopmental disorder with seizures and impaired intellectual and language development (OMIM:621533, 4/4)
- SLC6A11 (solute carrier family 6 member 11): Proximal 3p25.3 microdeletion syndrome (ORPHA:435638, frequent)
- ISCA2: multiple mitochondrial dysfunctions syndrome 4 (OMIM:616370, 6/6)
- IARS1: Growth delay-intellectual disability-hepatopathy syndrome (ORPHA:541423, frequent); growth retardation, intellectual developmental disorder, hypotonia, and hepatopathy (OMIM:617093, 1/3)
- RAC1: intellectual developmental disorder, autosomal dominant 48 (OMIM:617751, 1/7); Microcephaly-corpus callosum and cerebellar vermis hypoplasia-facial dysmorphism-intellectual disability syndrome (ORPHA:500159, frequent)
- MED25 (mediator complex subunit 25): Basel-Vanagaite-Smirin-Yosef syndrome (ORPHA:464738, frequent)
- ACTL6B: developmental and epileptic encephalopathy, 76 (OMIM:618468, 8/8); intellectual developmental disorder with severe speech and ambulation defects (OMIM:618470, 8/10)
- CACNA1E: developmental and epileptic encephalopathy, 69 (OMIM:618285, 21/24)
- SATB1: KOHLSCHUTTER-TONZ SYNDROME-LIKE (OMIM:619229, 11/11)
- MMADHC (metabolism of cobalamin associated D): Homocystinuria-megaloblastic anemia cblD type (OMIM:620952, 1/1)
- TNPO2: intellectual developmental disorder with hypotonia, impaired speech, and dysmorphic facies (OMIM:619556, 4/15)
- UNC13A (unc-13 homolog A): neurodevelopmental disorder with speech delay, movement abnormalities, and seizures (OMIM:621456, 3/3); neurodevelopmental disorder with hypotonia, epilepsy, and absent speech (OMIM:621455, 3/3)
- RPL10: X-linked intellectual disability-cerebellar hypoplasia-spondylo-epiphyseal dysplasia syndrome (ORPHA:459070, frequent)
- SRCAP: Floating-Harbor syndrome (ORPHA:2044, occasional)
- PSMB1: neurodevelopmental disorder with microcephaly, hypotonia, and absent language (OMIM:620038, 2/2)
- GMPPB: muscular dystrophy-dystroglycanopathy (congenital with brain and eye anomalies), type A14 (OMIM:615350, 1/8)
- CDC42: Takenouchi-Kosaki syndrome (OMIM:616737); Takenouchi-Kosaki syndrome (ORPHA:487796, occasional)
- RNU5B-1: neurodevelopmental disorder with seizures and joint laxity (OMIM:621302, 6/15)
- KMT5B: intellectual developmental disorder, autosomal dominant 51 (OMIM:617788, 1/7)
- VPS41: spinocerebellar ataxia, autosomal recessive 29 (OMIM:619389, 3/9)
- GNB5 (G protein subunit beta 5): language delay and attention deficit-hyperactivity disorder/cognitive impairment with or without cardiac arrhythmia (OMIM:617182, 2/5); GNB5-related intellectual disability-cardiac arrhythmia syndrome (ORPHA:542306, frequent)
- TRIO: Micrognathia-recurrent infections-behavioral abnormalities-mild intellectual disability syndrome (ORPHA:476126, occasional)
- BCAS3: Hengel-Maroofian-Schols syndrome (OMIM:619641, 4/14)
- BAIAP2: developmental and epileptic encephalopathy 120 (OMIM:621468, 4/6)
- MSL3: Basilicata-Akhtar syndrome (OMIM:301032, 6/13)
- SERAC1: 3-methylglutaconic aciduria with deafness, encephalopathy, and Leigh-like syndrome (OMIM:614739); MEGDEL syndrome (ORPHA:352328, occasional)
- HNRNPC (heterogeneous nuclear ribonucleoprotein C): intellectual developmental disorder, autosomal dominant 74 (OMIM:620688, 3/11)
- IRF2BPL: neurodevelopmental disorder with regression, abnormal movements, loss of speech, and seizures (OMIM:618088, 5/5)
- RBSN: congenital myelofibrosis with anemia, neutropenia, developmental delay, and ocular abnormalities (OMIM:620939, 2/2)
- MAST1: mega-corpus-callosum syndrome with cerebellar hypoplasia and cortical malformations (OMIM:618273, 5/6)
- STRADA: Polyhydramnios-megalencephaly-symptomatic epilepsy syndrome (ORPHA:500533, occasional); polyhydramnios, megalencephaly, and symptomatic epilepsy (OMIM:611087)
- FARS2: Autosomal recessive spastic paraplegia type 77 (ORPHA:466722, occasional)
- PGAP1: intellectual disability, autosomal recessive 42 (OMIM:615802, 1/2)
- BRAT1: neurodevelopmental disorder with cerebellar atrophy and with or without seizures (OMIM:618056)
- LAS1L: Wilson-Turner syndrome (OMIM:309585, 3/14)
- FRMPD4: intellectual developmental disorder, X-linked 104 (OMIM:300983, 3/10)
- KCNT1 (potassium sodium-activated channel subfamily T member 1): developmental and epileptic encephalopathy, 14 (OMIM:614959, 2/8)
- TAF2: Microcephaly-thin corpus callosum-intellectual disability syndrome (ORPHA:397951, frequent)
- PGAP3: hyperphosphatasia with impaired intellectual development syndrome 4 (OMIM:615716, 5/5)
- HUWE1: intellectual developmental disorder, X-linked, syndromic, Turner type (OMIM:309590)
- DEAF1 (DEAF1 transcription factor): intellectual disability-epilepsy-extrapyramidal syndrome (OMIM:617171, 3/3); Intellectual disability-epilepsy-extrapyramidal syndrome (ORPHA:468620, occasional)
- TELO2: TELO2-related intellectual disability-neurodevelopmental disorder (OMIM:616954, 1/6); TELO2-related intellectual disability-neurodevelopmental disorder (ORPHA:488642, frequent)
- POMT2: muscular dystrophy-dystroglycanopathy (congenital with brain and eye anomalies), type A1 (OMIM:236670, 1/1)
- PI4K2A: neurodevelopmental disorder with hyperkinetic movements, seizures, and structural brain abnormalities (OMIM:620732, 4/4)
- VARS1 (valyl-tRNA synthetase 1): neurodevelopmental disorder with microcephaly, seizures, and cortical atrophy (OMIM:617802, 2/2)
- KCNA2: developmental and epileptic encephalopathy, 32 (OMIM:616366)
- TRAPPC2L: encephalopathy, progressive, early-onset, with episodic rhabdomyolysis (OMIM:618331, 2/2)
- SMARCE1: Coffin-Siris syndrome 5 (OMIM:616938); Coffin-Siris syndrome (ORPHA:1465, occasional)
- SLC6A17: intellectual developmental disorder, autosomal recessive 48 (OMIM:616269, 2/5)
- SPTBN4: neurodevelopmental disorder with hypotonia, neuropathy, and deafness (OMIM:617519, 5/5)
- PIGV (phosphatidylinositol glycan anchor biosynthesis class V): hyperphosphatasia with impaired intellectual development syndrome 1 (OMIM:239300, 6/6)
- KCNJ10: EAST syndrome (ORPHA:199343, occasional)
- GEMIN4: neurodevelopmental disorder with microcephaly, cataracts, and renal abnormalities (OMIM:617913, 1/3)
- MFSD2A: microcephaly 15, primary, autosomal recessive (OMIM:616486, 3/3)
- PIGS: glycosylphosphatidylinositol biosynthesis defect 18 (OMIM:618143, 6/6)
- POLR1A: leukodystrophy, hypomyelinating, 27 (OMIM:620675, 1/3)
- TMEM106B: leukodystrophy, hypomyelinating, 16 (OMIM:617964, 1/4)
- PIGF: onychodystrophy, osteodystrophy, impaired intellectual development, and seizures syndrome (OMIM:619356, 1/2)
- STIL: Midline interhemispheric variant of holoprosencephaly (ORPHA:93926, frequent); Lobar holoprosencephaly (ORPHA:93924, very rare); Alobar holoprosencephaly (ORPHA:93925, frequent); 2 more
- KAT6A: autosomal dominant intellectual disability-craniofacial anomalies-cardiac defects syndrome (OMIM:616268, 7/9)
- EXOSC3: pontocerebellar hypoplasia type 1B (OMIM:614678)
- GATM: AGAT deficiency (OMIM:612718, 2/2)
- ATG7: spinocerebellar ataxia, autosomal recessive 31 (OMIM:619422, 2/12)
- KCNB1 (potassium voltage-gated channel subfamily B member 1): developmental and epileptic encephalopathy, 26 (OMIM:616056, 1/3)
- SIX3: Midline interhemispheric variant of holoprosencephaly (ORPHA:93926, frequent); Lobar holoprosencephaly (ORPHA:93924, very rare); Alobar holoprosencephaly (ORPHA:93925, frequent); 1 more
- NDC1: neurodevelopmental disorder with achalasia, polyneuropathy, and alacrima (OMIM:621328, 1/4)
- CARS2: Combined oxidative phosphorylation defect type 27 (ORPHA:477774, occasional)
- CASK: syndromic X-linked intellectual disability Najm type (OMIM:300749, 4/4); X-linked intellectual disability, Najm type (ORPHA:163937, occasional)
- DLL1: Midline interhemispheric variant of holoprosencephaly (ORPHA:93926, frequent); Lobar holoprosencephaly (ORPHA:93924, very rare); Alobar holoprosencephaly (ORPHA:93925, frequent); 1 more
- NTRK2: developmental and epileptic encephalopathy, 58 (OMIM:617830, 2/4)
- AIMP1: leukodystrophy, hypomyelinating, 3 (OMIM:260600, 7/7)
- KCNQ5: intellectual developmental disorder, autosomal dominant 46 (OMIM:617601, 2/4)
- RHOBTB2: developmental and epileptic encephalopathy, 64 (OMIM:618004, 7/10)
- HECW2: neurodevelopmental disorder with hypotonia, seizures, and absent language (OMIM:617268, 1/1)
- GRIA2: neurodevelopmental disorder with language impairment and behavioral abnormalities (OMIM:618917, 14/25)
- CLPB: 3-methylglutaconic aciduria type 7a (OMIM:619835, 1/6)
- WARS2: Infantile dystonia-parkinsonism (ORPHA:238455, frequent); WARS2-related combined oxidative phosphorylation defect (ORPHA:572798, occasional); neurodevelopmental disorder, mitochondrial, with abnormal movements and lactic acidosis, with or without seizures (OMIM:617710, 1/1)
- CACNA1I: neurodevelopmental disorder with speech impairment and with or without seizures (OMIM:620114, 3/4)
- DHX30: neurodevelopmental disorder with severe motor impairment and absent language (OMIM:617804, 10/12)
- WARS1: neurodevelopmental disorder with microcephaly and speech delay, with or without brain abnormalities (OMIM:620317, 1/1)
- HNRNPK: Au-Kline syndrome (OMIM:616580, 1/2)
- SUPT7L: FISCHER-ZIRNSAK PROGEROID SYNDROME (OMIM:621130, 1/1)
- SRPK3: intellectual developmental disorder, X-linked 114 (OMIM:301134, 1/7)
- CCDC88A: PEHO-like syndrome (OMIM:617507, 3/3)
- CPAP: microcephaly 6, primary, autosomal recessive (OMIM:608393, 1/3)
- TRIT1: combined oxidative phosphorylation deficiency 35 (OMIM:617873)
- UFM1: leukodystrophy, hypomyelinating, 14 (OMIM:617899)
- UBE2A: intellectual developmental disorder, X-linked, syndromic, Nascimento type (OMIM:300860, 3/8)
- RERE: 1p36 deletion syndrome (ORPHA:1606, very frequent)
- PNPT1: combined oxidative phosphorylation defect type 13 (OMIM:614932); Combined oxidative phosphorylation defect type 13 (ORPHA:319514, occasional)
- PPP2R1A: Houge-Janssens syndrome 2 (OMIM:616362, 4/5); Houge-Janssens syndrome type 2 (ORPHA:457284, frequent)
- GAMT: guanidinoacetate methyltransferase deficiency (OMIM:612736, 2/5)
- DOCK7: developmental and epileptic encephalopathy, 23 (OMIM:615859, 1/3)
- KLHL15: intellectual developmental disorder, X-linked 103 (OMIM:300982, 1/1)
- CHKA: neurodevelopmental disorder with microcephaly, movement abnormalities, and seizures (OMIM:620023, 6/6)

Genes in whose patients this phenotype was looked for and not seen (1):
- SPTSSA : spastic paraplegia 90B, autosomal recessive (OMIM:620417, 0/1)
